deoxyadenosine kinase activity
Xenopus laevis, Gene Ontology annotations

Catalysis of the reaction: 2'-deoxyadenosine + ATP = ADP + dAMP + 2 H+.

Identifier: GO:0004136
Parent terms: is a deoxynucleoside kinase activity
Aspect: molecular function
Evidence codes: IDA direct assay; IEA electronic annotation

Genes annotated directly (4):
- dck.2.L (deoxycytidine kinase, gene 2 L homeolog): enables, IDA PMID:27906638; IEA
- dck.S (deoxycytidine kinase, gene 1 S homeolog): enables, IEA
- dck.L (deoxycytidine kinase, gene 1 L homeolog): enables, IDA PMID:27906638; IEA
- dck.1l.L (deoxycytidine kinase, gene 1 like L homeolog): enables, IEA
